Organism: Drosophila melanogaster
Source: Gene Ontology annotations
Aspect: biological process
Evidence codes: IMP mutant phenotype

Genes annotated directly (1):
- hbt (headbutt): involved in, IMP PMID:32761438

Further genes annotated to more specific terms (5):
egr, TkR99D, CG3337, bero, Tk

GO term: regulation of sensory perception
Any process that modulates the frequency, rate or extent of sensory perception, the series of events required for an organism to receive a sensory stimulus, convert it to a molecular signal, and recognize and characterize the signal.
Identifier: GO:0051931
Parent terms: is a regulation of nervous system process
Regulates: regulates sensory perception
Child terms with annotated genes: regulation of sensory perception of pain (5)
